Organism: Gallus gallus
Source: Gene Ontology annotations
Aspect: biological process
Evidence codes: IBA biological aspect of ancestor; IEA electronic annotation

Genes annotated directly (2):
- AXIN2 (axin 2): involved in, IBA; IEA
- CTNNB1 (catenin beta 1): involved in, IEA

Further genes annotated to more specific terms (2):
NAA10 BUB1

GO term: regulation of centromeric sister chromatid cohesion
Any process that modulates the frequency, rate or extent of sister chromatid cohesion in the centromeric region of a chromosome.
Identifier: GO:0070602
Synonyms: regulation of sister chromatid cohesion at centromere
Parent terms: is a regulation of sister chromatid cohesion
Regulates: regulates centromeric sister chromatid cohesion
Child terms with annotated genes: regulation of maintenance of mitotic sister chromatid cohesion, centromeric (2)
